Organism: Homo sapiens
Source: DSigDB
Evidence: ChEMBL activity

Targets (20):
- MTOR (mechanistic target of rapamycin kinase): Potency 1849.3 nM
- HSD17B10 (hydroxysteroid 17-beta dehydrogenase 10): Potency 158.5 nM
- CYP1A2 (cytochrome P450 family 1 subfamily A member 2): AC50 6309.57 nM; AC50 1584.89 nM
- ALDH1A1 (aldehyde dehydrogenase 1 family member A1): Potency 199.5 nM; Potency 100.0 nM; Potency 281.8 nM; Potency 177.8 nM
- CBX1 (chromobox 1): Potency 28183.8 nM
- KDM4A (lysine demethylase 4A): Potency 79432.8 nM
- NFKB1 (nuclear factor kappa B subunit 1): Potency 7079.5 nM
- AGTR1 (angiotensin II receptor type 1): IC50 6637.0 nM
- GMNN (geminin DNA replication inhibitor): Potency 21267.1 nM; Potency 15.1 nM; Potency 30.0 nM; Potency 106.6 nM
- MPHOSPH8 (M-phase phosphoprotein 8): Potency 10000.0 nM
- THPO (thrombopoietin): Potency 398.1 nM
- EHMT2 (euchromatic histone lysine methyltransferase 2): Potency 1337.1 nM; Potency 1258.9 nM; Potency 3548.1 nM; Potency 891.3 nM
- CBFB (core-binding factor subunit beta): Potency 794.3 nM; Potency 281.8 nM
- ATAD5 (ATPase family AAA domain containing 5): Potency 18348.9 nM
- ADRB2 (adrenoceptor beta 2): Potency 651.3 nM
- CYP2C9 (cytochrome P450 family 2 subfamily C member 9): Potency 2511.9 nM; AC50 2511.89 nM; Potency 398.1 nM; AC50 398.11 nM
- RUNX1 (RUNX family transcription factor 1): Potency 794.3 nM; Potency 281.8 nM
- HPGD (15-hydroxyprostaglandin dehydrogenase): Potency 3162.3 nM; Potency 3981.1 nM; Potency 2818.4 nM; Potency 2511.9 nM
- CYP3A4 (cytochrome P450 family 3 subfamily A member 4): AC50 7943.28 nM; Potency 15848.9 nM; Potency 7943.3 nM
- CYP2C19 (cytochrome P450 family 2 subfamily C member 19): AC50 794.33 nM; Potency 794.3 nM; AC50 5011.87 nM; Potency 5011.9 nM

Compound: disulfiram
